Organism: Homo sapiens
Source: DisGeNET, all sources
Class: Disease or Syndrome

Score 0.3 or more (23):
COL4A5, LMX1B, WT1, TRPC6, SMARCAL1, NPHS2, INF2, COL4A3, CLCN5, COL4A4, APOA1, CDKN1C, CREBBP, ANOS1, KRAS, NPHS1, PAX2, SALL1, SLC12A3, UMOD, NPHP3, PLCE1, CRB2

Score 0.1 to 0.3 (62):
- FN1 (fibronectin 1)
- APOE (apolipoprotein E)
- FAS (Fas cell surface death receptor)
- MT-CO1 (mitochondrially encoded cytochrome c oxidase I)
- C4A (complement C4A (Chido/Rodgers blood group))
- CAV1 (caveolin 1)
- SCARB2 (scavenger receptor class B member 2)
- CCR1 (C-C motif chemokine receptor 1)
- CTLA4 (cytotoxic T-lymphocyte associated protein 4)
- DNASE1L3 (deoxyribonuclease 1L3)
- ACSL4 (acyl-CoA synthetase long chain family member 4)
- FOXC2 (forkhead box C2)
- FOS (Fos proto-oncogene, AP-1 transcription factor subunit)
- GLA (galactosidase alpha)
- HLA-B (major histocompatibility complex, class I, B)
- HLA-DPA1 (major histocompatibility complex, class II, DP alpha 1)
- HLA-DPB1 (major histocompatibility complex, class II, DP beta 1)
- HNF4A (hepatocyte nuclear factor 4 alpha)
- IL10 (interleukin 10)
- IL12A (interleukin 12A)
- LMNA (lamin A/C)
- MEFV (MEFV innate immunity regulator, pyrin)
- MT-CO2 (mitochondrially encoded cytochrome c oxidase II)
- MT-CO3 (mitochondrially encoded cytochrome c oxidase III)
- MT-ND1 (mitochondrially encoded NADH dehydrogenase 1)
- MT-ND4 (mitochondrially encoded NADH dehydrogenase 4)
- MT-ND5 (mitochondrially encoded NADH dehydrogenase 5)
- MT-ND6 (mitochondrially encoded NADH dehydrogenase 6)
- MT-TE (mitochondrially encoded tRNA glutamic acid)
- MT-TF (mitochondrially encoded tRNA phenylalanine)
- MT-TH (mitochondrially encoded tRNA histidine)
- MT-TK (mitochondrially encoded tRNA lysine)
- MT-TL1 (mitochondrially encoded tRNA leucine 1 (UUA/G))
- MT-TQ (mitochondrially encoded tRNA glutamine)
- MT-TS1 (mitochondrially encoded tRNA serine 1 (UCN))
- MT-TS2 (mitochondrially encoded tRNA serine 2 (AGU/C))
- MT-TW (mitochondrially encoded tRNA tryptophan)
- OCRL (OCRL inositol polyphosphate-5-phosphatase)
- PPARG (peroxisome proliferator activated receptor gamma)
- PRTN3 (proteinase 3)
- STAT4 (signal transducer and activator of transcription 4)
- HNF1B (HNF1 homeobox B)
- TLR4 (toll like receptor 4)
- WAS (WASP actin nucleation promoting factor)
- WIPF1 (WAS/WASL interacting protein family member 1)
- ALMS1 (ALMS1 centrosome and basal body associated protein)
- KLRC4 (killer cell lectin like receptor C4)
- ELP1 (elongator acetyltransferase complex subunit 1)
- APOL1 (apolipoprotein L1)
- LPIN2 (lipin 2)
- AMMECR1 (AMMECR nuclear protein 1)
- AGPAT2 (1-acylglycerol-3-phosphate O-acyltransferase 2)
- TREX1 (three prime repair exonuclease 1)
- KCNE5 (potassium voltage-gated channel subfamily E regulatory subunit 5)
- PTPN22 (protein tyrosine phosphatase non-receptor type 22)
- BSCL2 (BSCL2 lipid droplet biogenesis associated, seipin)
- ERAP1 (endoplasmic reticulum aminopeptidase 1)
- LMNB2 (lamin B2)
- IL23R (interleukin 23 receptor)
- CAVIN1 (caveolae associated protein 1)
- UBAC2 (UBA domain containing 2)
- IL12A-AS1 (IL12A antisense RNA 1)

Score below 0.1, mostly text-mined (136):
- ALB (albumin)
- VEGFA (vascular endothelial growth factor A)
- ACE (angiotensin I converting enzyme)
- ACTN4 (actinin alpha 4)
- AGT (angiotensinogen)
- IGAN1 (IgA nephropathy)
- PODXL (podocalyxin like)
- CCL2 (C-C motif chemokine ligand 2)
- TGFB1 (transforming growth factor beta 1)
- CD2AP (CD2 associated protein)
- COQ8B (coenzyme Q8B)
- CFH (complement factor H)
- MYH9 (myosin heavy chain 9)
- SPP1 (secreted phosphoprotein 1)
- SCGB1A1 (secretoglobin family 1A member 1)
- MIR193A (microRNA 193a)
- ACTB (actin beta)
- BCL2 (BCL2 apoptosis regulator)
- CST3 (cystatin C)
- GPC5 (glypican 5)
- MTOR (mechanistic target of rapamycin kinase)
- NAGLU (N-acetyl-alpha-glucosaminidase)
- REN (renin)
- SCN7A (sodium voltage-gated channel alpha subunit 7)
- KLF4 (KLF transcription factor 4)
- SEMA3A (semaphorin 3A)
- HPSE (heparanase)
- SYNPO (synaptopodin)
- PLA2R1 (phospholipase A2 receptor 1)
- COQ2 (coenzyme Q2, polyprenyltransferase)
- ANGPTL4 (angiopoietin like 4)
- NBAS (NBAS subunit of NRZ tethering complex)
- ABCA1 (ATP binding cassette subfamily A member 1)
- AKR1B1 (aldo-keto reductase family 1 member B)
- BGN (biglycan)
- C3 (complement C3)
- DDR1 (discoidin domain receptor tyrosine kinase 1)
- CALR (calreticulin)
- CD44 (CD44 molecule (IN blood group))
- CCR5 (C-C motif chemokine receptor 5)
- CSF3 (colony stimulating factor 3)
- CTNNB1 (catenin beta 1)
- DCN (decorin)
- DDIT3 (DNA damage inducible transcript 3)
- DECR1 (2,4-dienoyl-CoA reductase 1)
- HBEGF (heparin binding EGF like growth factor)
- EDN1 (endothelin 1)
- EDNRB (endothelin receptor type B)
- ELANE (elastase, neutrophil expressed)
- ENPEP (glutamyl aminopeptidase)
- EPAS1 (endothelial PAS domain protein 1)
- EPHB2 (EPH receptor B2)
- EZH2 (enhancer of zeste 2 polycomb repressive complex 2 subunit)
- FCAR (Fc alpha receptor)
- G6PC1 (glucose-6-phosphatase catalytic subunit 1)
- GABPA (GA binding protein transcription factor subunit alpha)
- GH1 (growth hormone 1)
- NR3C1 (nuclear receptor subfamily 3 group C member 1)
- HBA1 (hemoglobin subunit alpha 1)
- HBA2 (hemoglobin subunit alpha 2)
- HBB (hemoglobin subunit beta)
- TNC (tenascin C)
- IFNA2 (interferon alpha 2)
- IGHA1 (immunoglobulin heavy constant alpha 1)
- IL1B (interleukin 1 beta)
- ITGB3 (integrin subunit beta 3)
- LDLR (low density lipoprotein receptor)
- LRP2 (LDL receptor related protein 2)
- LYZ (lysozyme)
- SMAD6 (SMAD family member 6)
- SMAD7 (SMAD family member 7)
- MITF (melanocyte inducing transcription factor)
- MMP11 (matrix metallopeptidase 11)
- MPO (myeloperoxidase)
- MPV17 (mitochondrial inner membrane protein MPV17)
- MUC1 (mucin 1, cell surface associated)
- MUC5AC (mucin 5AC, oligomeric mucus/gel-forming)
- MYH2 (myosin heavy chain 2)
- MYO1E (myosin IE)
- NFE2L2 (NFE2 like bZIP transcription factor 2)
- NTRK1 (neurotrophic receptor tyrosine kinase 1)
- PDGFA (platelet derived growth factor subunit A)
- PKM (pyruvate kinase M1/2)
- PLA2G1B (phospholipase A2 group IB)
- PLAU (plasminogen activator, urokinase)
- PLEC (plectin)
- PLXNA2 (plexin A2)
- POMC (proopiomelanocortin)
- PON1 (paraoxonase 1)
- MAPK1 (mitogen-activated protein kinase 1)
- PTGS1 (prostaglandin-endoperoxide synthase 1)
- PTPRO (protein tyrosine phosphatase receptor type O)
- RAC1 (Rac family small GTPase 1)
- SLC2A2 (solute carrier family 2 member 2)
- SLC5A2 (solute carrier family 5 member 2)
- SERPINA7 (serpin family A member 7)
- TCF7L2 (transcription factor 7 like 2)
- TLR3 (toll like receptor 3)
- TPM3 (tropomyosin 3)
- TRPC5 (transient receptor potential cation channel subfamily C member 5)
- TYRO3 (TYRO3 protein tyrosine kinase)
- TYRP1 (tyrosinase related protein 1)
- KDM6A (lysine demethylase 6A)
- VHL (von Hippel-Lindau tumor suppressor)
- VIPR1 (vasoactive intestinal peptide receptor 1)
- VTN (vitronectin)
- YWHAZ (tyrosine 3-monooxygenase/tryptophan 5-monooxygenase activation protein zeta)
- TFEB (transcription factor EB)
- NPRL3 (NPR3 like, GATOR1 complex subunit)
- TNFRSF11A (TNF receptor superfamily member 11a)
- PDLIM1 (PDZ and LIM domain 1)
- TBPL1 (TATA-box binding protein like 1)
- MAGI2 (membrane associated guanylate kinase, WW and PDZ domain containing 2)
- ZMPSTE24 (zinc metallopeptidase STE24)
- YAP1 (Yes1 associated transcriptional regulator)
- OGA (O-GlcNAcase)
- FERMT2 (FERM domain containing kindlin 2)
- DDN (dendrin)
- KDM6B (lysine demethylase 6B)
- SIRT1 (sirtuin 1)
- MLYCD (malonyl-CoA decarboxylase)
- IL22 (interleukin 22)
- COQ6 (coenzyme Q6, monooxygenase)
- DERL2 (derlin 2)
- GPRC5B (G protein-coupled receptor class C group 5 member B)
- WNT4 (Wnt family member 4)
- PDGFC (platelet derived growth factor C)
- VANGL2 (VANGL planar cell polarity protein 2)
- ACE2 (angiotensin converting enzyme 2)
- HEATR6 (HEAT repeat containing 6)
- PDLIM2 (PDZ and LIM domain 2)
- HMCN1 (hemicentin 1)
- NLRP3 (NLR family pyrin domain containing 3)
- PLB1 (phospholipase B1)
- NPNT (nephronectin)
- MIR146A (microRNA 146a)

Disease: Renal glomerular disease
UMLS: C0268731
